Organism: Candida albicans SC5314
Source: Gene Ontology annotations
Aspect: biological process
Evidence codes: IBA biological aspect of ancestor

Genes annotated directly (1):
- CAALFM_C406360CA (uncharacterized protein): involved in, IBA

GO term: phytol metabolic process
The chemical reactions and pathways involving phytol, (2E,7R,11R)-3,7,11,15-tetramethylhexadec-2-en-1-ol.
Identifier: GO:0033306
Synonyms: phytol metabolism
Parent terms: is a diterpenoid metabolic process; is a primary alcohol metabolic process; is a fatty alcohol metabolic process
